# base conversion or substitution editing (GO:0016553)

Organism: Mus musculus
Source: miEAA, GO Annotations indirect mature

microRNAs (27):
- mmu-miR-30e-5p
- mmu-miR-302a-3p
- mmu-miR-1981-5p
- mmu-miR-149-5p
- mmu-miR-129-2-3p
- mmu-miR-362-5p
- mmu-miR-295-3p
- mmu-miR-206-3p
- mmu-miR-3110-5p
- mmu-miR-5127
- mmu-miR-3085-3p
- mmu-miR-302b-3p
- mmu-miR-105
- mmu-miR-1896
- mmu-miR-301b-3p
- mmu-miR-291a-3p
- mmu-miR-3083-5p
- mmu-miR-302d-3p
- mmu-miR-34b-5p
- mmu-miR-5125
- mmu-miR-3473b
- mmu-miR-3064-5p
- mmu-miR-150-5p
- mmu-miR-294-3p
- mmu-miR-129-1-3p
- mmu-miR-1971
- mmu-miR-1a-3p
